embryonic morphology variant WBPhenotype:0001136
Caenorhabditis elegans, WormEnrichr library RNAi Phenotypes WormBase 2018

Set type: genes associated with a phenotype

Genes (35):
pop-1, arx-1, rsp-3, fzr-1, rsp-4, C28H8.2, rsp-1, ucr-2.2, tlf-1, rsp-5, mppb-1, wve-1, wsp-1, ints-6, dlg-1, ucr-2.3, zoo-1, rsp-2, ucr-1, hmr-1, arp-1, dnc-2, nhr-60, ucr-2.1, rbr-2,
dnc-1, rsp-6, ccf-1, mppa-1, icd-1, cmd-1, sys-1, rack-1, egl-27, lin-40
